# 18794137-SuppTable1e

Organism: Homo sapiens
Source: Harmonizome dataset GeneSigDB Published Gene Signatures
Set type: PubMedID
Association: gene-PubMedID associations by PubMedID of publication reporting gene signature
Measurement: association by data aggregation

Genes (475):
AACS, ABCC5, ABHD17C, ACADSB, ACKR3, ACSL1, ADAM9, AGR2, AHR, AKTIP, ALAD, ALCAM, ALDH3B2, ANK3, ANOS1, ANXA3, AOX1, AP1G1, APLP2, APOLD1, AQP3, AREL1, ARF4, ARFGAP3, ARFGEF3,
ARHGAP10, ARHGEF37, ARHGEF38, ARID5B, ARL4C, ASAH1, ASB18, ATP2A3, ATP2B1, ATP2C2, ATP6V0D2, ATP6V1G1, ATP8A1, ATP8B1, B3GNT2, BAMBI, BCAM, BCAS1, BCDIN3D, BET1L, BEX4, BIK, BLNK, BMP7, BRWD1,
C1orf115, C3orf70, CAB39, CAB39L, CALML5, CALU, CAP1, CAPN9, CARD14, CASP3, CCDC160, CCDC68, CCDC80, CCNE1, CCNYL1, CD55, CDH3, CDKL5, CDS1, CEACAM5, CEACAM6, CEACAM7, CERK, CFL2, CHFR,
CHMP3, CLDN4, CLIC1, CLTC, COBLL1, COL28A1, COLEC12, COPB2, COPZ2, CORO2A, COX19, CPEB2, CPNE3, CRISP3, CTNNB1, CTNND1, CTNND2, CYSRT1, DAG1, DBI, DCAF5, DDAH2, DHCR24, DIDO1, DNAAF4,
DOCK11, DOP1B, DRAM1, DSCR8, DSTNP2, DYRK2, EEA1, EFNB2, EFR3A, EGLN3, EHD1, ELL2, EML1, EMP1, ENPP1, EOLA2, EPAS1, EPB41L2, EPB41L4A, EPB41L4B, EPS15, ERBB2, ERBB4, EZR, FAM110C,
FAM114A1, FAM20C, FAM219B, FAM234B, FAM241A, FBP1, FBXO25, FERRY3, FGF12, FGF13, FHIP2A, FHOD1, FILIP1, FNBP1, FNTA, FOXP1, FUCA1, FZD4, FZD5, GAB1, GABBR2, GALNT10, GALNT3, GALNT7, GAREM1,
GASK1B, GATA2, GATA6, GDF15, GLCCI1, GLTP, GMFB, GOLGA3, GOLGA7, GOLPH3, GORASP1, GPR157, GPR160, GRAMD2B, GRAMD4, GRB10, GREB1L, GSN, GTF3C1, GUCD1, HACD2, HACD3, HCAR3, HEBP2, HIGD1A,
HIP1R, HOXA10, HSPA2, HTR7P1, ICA1, ID2, IDH2, IER2, IGSF3, IKBKB, IKZF2, IL13RA1, IL1R1, IL7, INHBB, INPP1, INPP4A, INPP5A, IQSEC1, KCNMA1, KDELR2, KDELR3, KIAA1671, KIF13B, KLF3,
KLF7, KLF9, KLHL7, KRAS, KREMEN1, LARP6, LDLRAP1, LFNG, LHFPL2, LIMA1, LIMCH1, LIMK2, LITAF, LNX1, LOXL1, LPIN2, LRATD2, LRP11, LRPAP1, LRRK1, LSS, LURAP1L, LY9, MACO1, MAL2,
MALT1, MAPK6, MATN3, MB, MBNL1, MEF2A, MFAP3L, MFSD6, MGLL, MIA3, MIGA1, MIMS2, MIOS, MIPEP, MPZL2, MTA3, MTARC2, MTMR12, MTURN, MTUS1, MUC1, MXRA7, MYCL, MYH9, MYO1B,
NACC2, NATD1, NAXD, NCAM2, NCEH1, NCOA1, NDFIP1, NEBL, NET1, NF1, NFAT5, NIBAN1, NIPAL3, NIPSNAP3B, NOSTRIN, NUCB2, NUDT4, NXPH1, NXT2, OCLN, OLFML2B, OR2A9P, ORMDL1, OSBPL2, PAIP1,
PALM3, PARM1, PAX9, PBX1, PBX3, PCBP3, PCYT1A, PDCD6, PDE8A, PDP1, PDXK, PDZD2, PGPEP1, PHF20L1, PHLDB2, PI4K2B, PIK3R3, PIP4K2C, PKD2, PLBD1, PLEKHA3, PLEKHA7, PLEKHF2, PLEKHS1, PLK2,
PLLP, PLPP5, PMP22, POGLUT3, PPFIBP2, PPM1A, PPP1CB, PPP2CB, PRICKLE2, PRKCH, PROM2, PRR15L, PRRT3, PSD3, PSEN1, PSMD6, PTGFRN, PTK6, PTPN13, PTPRJ, QKI, RAB11A, RAB1A, RAB20, RAB22A,
RAB27B, RAB2A, RAI2, RAP1GAP2, RASD1, RASL11B, REEP1, RFK, RFTN1, RHBDF1, RHOA, RHOU, RICTOR, RIN2, RIOK3, RIPOR1, RIPOR3, RNF103, RNF11, RNF144B, RNF19A, RPRM, RUBCN, RUNX1T1, S100A13,
SAMD4A, SAR1B, SASH1, SAT1, SC5D, SCCPDH, SDC1, SEC22B, SEL1L, SERHL2, SFMBT2, SGMS2, SGSM1, SGSM2, SH3BGRL, SH3BP4, SH3D19, SHANK2, SIM2, SLC11A2, SLC12A2, SLC20A1, SLC25A16, SLC41A2, SLC44A2,
SLC4A11, SLC66A3, SLC9A1, SLC9D1, SMAP2, SMIM14, SMYD3, SOCS6, SOWAHC, SPAG1, SPATA20, SPICE1, SPIRE1, SPRED1, SPRED2, SPRING1, SQOR, ST3GAL1, ST3GAL4, STK38L, STOM, STRN3, STX12, SWAP70, SYCP2,
SYNJ2, TACC1, TACSTD2, TBC1D13, TBC1D15, TBC1D30, TC2N, TCF4, THBS1, THOC2, TIMP2, TIMP3, TJP2, TMEM131L, TMEM135, TMEM245, TMEM41A, TMEM41B, TMEM45B, TMEM50B, TMEM59, TMEM87B, TMF1, TMPRSS2, TMTC3,
TNFAIP1, TNFRSF10B, TRAF5, TRAFD1, TRAK1, TRAM2, TRGC2, TRIB3, TRIM42, TRIM62, TSPAN1, TSPAN13, TTC39B, TTC6, TTC9, TWSG1, UBE2N, UGDH, ULBP2, USP16, UTRN, VAMP8, VMA12, VMP1, VPS13B,
VPS13D, VSIG10, WASHC5, WDR37, WDSUB1, WIPI1, WLS, WSB2, YIPF1, YPEL3, YPEL5, ZBTB21, ZDHHC23, ZDHHC4, ZDHHC7, ZFAND3, ZFHX3, ZFP36, ZHX1, ZNF275, ZNF432, ZNF487, ZNF704, ZNF823, ZNF827

Study: PMID:18794137
Link: http://genesigdb.org/genesigdb/signaturedetail.jsp?signatureId=18794137-SuppTable1e
